GO term: uterus morphogenesis
Species: Mus musculus
Database: Gene Ontology annotations
Description: The process in which anatomical structures of the uterus are generated and organized.
Identifier: GO:0061038
Parent terms: is a developmental process involved in reproduction; is a animal organ morphogenesis; part of uterus development
Aspect: biological process
Evidence codes: IEA electronic annotation; IMP mutant phenotype; ISO sequence orthology

Genes annotated directly (6):
- Ash1l (ASH1 like histone lysine methyltransferase): acts upstream of or within, IMP PMID:26333994
- Kdm5b (lysine demethylase 5B): acts upstream of or within, IMP PMID:24802759
- Nipbl (NIPBL cohesin loading factor): involved in, IEA; ISO
- Stra6 (stimulated by retinoic acid gene 6): involved in, ISO
- Wnt7a (WNT family member 7A): involved in, IMP PMID:14695376
- Wnt9b (WNT family member 9B): acts upstream of or within, IMP PMID:16054034
